Disease: macular degeneration, early-onset
Species: Homo sapiens
Database: GenCC gene-disease validity submissions
Identifier: MONDO:0014501

Genes (1):
- FBN2 (fibrillin 2): limited (autosomal dominant, Ambry Genetics); limited (autosomal dominant, Labcorp Genetics (formerly Invitae)) PMID:251380 PMID:282700; limited (autosomal dominant, PanelApp Australia) PMID:24899048 PMID:27007659
